Organism: Xenopus laevis
Source: Gene Ontology annotations
Aspect: biological process
Evidence codes: ISS sequence or structural similarity

Genes annotated directly (1):
- pola1.S (polymerase (DNA directed), alpha 1, catalytic subunit S homeolog): acts upstream of or within, ISS

GO term: leading strand elongation
The process in which an existing DNA strand is extended continuously in a 5' to 3' direction by activities including the addition of nucleotides to the 3' end of the strand, complementary to an existing template, as part of DNA replication. Leading strand elongation proceeds in the same direction as the replication fork.
Identifier: GO:0006272
Parent terms: is a DNA strand elongation involved in DNA replication
